# NANOG (Nanog homeobox)

Organism: Homo sapiens
Source: ChEA3 tissue library, brain
Content: genes co-expressed with the factor in samples of this tissue

Co-expressed genes (300):
TCF23, IKZF3, CTCFL, TMEM236, SACK1F, TNFRSF9, TRA2A, KCNK6, PDE6A, HCAR1, RP11-307A17.2, GALR1, GGT6, FCAR, TRIM73, SPN, TOR1AIP2, SLFN12L, OCLN, ACSM2A, ZNF286A, RP11-286N22.8, RDH16, ATP8B3, OLA1P3,
KIR3DX1, RP11-153M7.3, PRRG4, LY9, ANKRD10, NIBAN3, SH2D3A, C5AR2, PAN3, MDM4, F2RL3, CA5A, KLRD1, PTGIR, PARP15, IL12RB1, RP5-1000K24.2, PTPN7, DYNAP, HTN1, LDHAL6CP, LRRC74B, KCNA7, C1orf56, SPATA6L,
TOGARAM2, PLIN5, DAAM1, CYP1A2, ZFP42, CRX, RP11-749H20.3, PTBP2, MMS22L, CTC-281F24.3, FBXO48, STRN3, AMD1P4, SHISAL2A, HSD17B2, PKD1L2, AASS, TECRL, TRIM72, TCAF2, G6PC1, ADH4, CFAP107, RNF125, MYOM3,
APELA, IYD, GIPR, ANKLE1, CCDC38, CASP2, CASP14, ZNF665, TMEM105, THRAP3, MEIOC, LINC02898, CASP10, EPHA1, CSNK1A1, LILRA2, C4orf36, AKR1B15, CNOT9, USHBP1, CNKSR3, CCL28, ZNF774, GCSAML, AL365202.1,
EFCAB3, ALPK1, SEC14L6, TOB1, PRDM14, RP11-568K15.1, ARHGAP15, CFAP69, ZC3H11D, HELB, TMEM154, IAH1, ATP6V0D2, EIF4E, NUGGC, SLC30A2, UGT2A1, ZNF716, AICDA, CABP4, PARD6B, ORC6, TLK1, GTF2IP7, ZNF556,
IDO2, RP1-76C18.1, CRACR2A, ARID2, FAM76A, SIGLEC10, MTPAP, CYSLTR1, NXNL2, ZC3H12D, ZNF969P, SLC5A5, FANCD2, TSPAN10, TLCD2, GSDMA, CA5B, MEFV, SLC22A25, ARL17B, SLC14A2, FER1L5, WFDC1, EYS, C1orf167,
RP11-386I23.1, ZBTB8B, ZNF121, RP11-74M13.4, LSM12, IZUMO2, NPFFR1, NECTIN4, AP006285.1, AP006285.2, ADGRE2, GADL1, TMEM41B, MRLN, MDS2, KCNE4, LCLAT1, CYP4F8, NCMAP, PGBD4, MR1, CHP1, SKIDA1, ACSM3, CTD-2554C21.2,
DELEC1, XKR5, DSG3, NLRP12, CLLU1, HNRNPH1, CYB5R5, LYL1, ZNF557, CA6, RP11-15G8.1, DENND2C, DCLRE1C, CCDC122, ZNF793, KLRK1, RO60, MZB1, ITK, RP11-169L17.3, YWHAQP5, SAR1A, HTRA4, POTEC, EYA3,
PLA2G4D, MCOLN2, GFI1B, AC156455.2, HTN3, RP11-44F14.1, TNFSF14, RP11-10O17.1, TMEM33, RP4-635E18.9, TPH2, MRPL42, GSG1, TMEM40, ADGRF1, TMPRSS11B, OR7D2, HYAL4, ZNF554, SRSF6, ANP32E, NOX5, THUMPD1, NUDT19, AP002962.1,
RAD52, RP11-460G11.2, ZNF785, C6orf132, WTAP, SLX4IP, BAG4, MYCBPAP, NUP107, CHP2, RP11-229P13.2, TMEM209, LRRC57, GABPB2, SINHCAF, CLEC4C, SPIB, CLNK, G2E3, CENPK, LHFPL5, MCOLN3, CKS2, RP11-484L7.2, TAF8,
PCBD2, TMEM116, POU5F2, SREK1, TMPRSS4, PPP5D1P, MRPS17P1, CATSPERB, TMEM182, FCRL2, RANBP17, XRRA1, INTS6, REXO1L1P, MARCKSL1P2, SAG, C4BPB, SLC25A45, CPN2, PAFAH1B2, ACOXL, GPR82, CIROZ, STAG3L3, ZNF891,
TRAPPC3L, SERPINA10, TNFAIP8, AC016712.1, SLC5A1, ASB4, POLR2J3, OPRD1, ZNF383, SLC9A4, SRSF10, FCN1, ACSM2B, NMNAT1, ZNF713, KCNJ5, RP11-58E21.1, C18orf54, NCKAP1L, CDH17, CASP8, PCDHA9, FFAR4, TIGD1, EPPIN
